# KG 5

Organism: Homo sapiens
Source: Probes & Drugs

Targets (6):
- CDK11B (cyclin dependent kinase 11B): biochemical pActivity 5.12
- KIT (KIT proto-oncogene, receptor tyrosine kinase): biochemical pActivity 6.77
- CDKL2 (cyclin dependent kinase like 2): biochemical pActivity 5.29
- PDGFRA (platelet derived growth factor receptor alpha): biochemical pActivity 6.52
- FLT3 (fms related receptor tyrosine kinase 3): biochemical pActivity 7.28
- PDGFRB (platelet derived growth factor receptor beta): biochemical pActivity 6.28
